microRNA set: regulation of postsynaptic neurotransmitter receptor internalization (GO:0099149)
Species: Rattus norvegicus
Database: miEAA, GO Annotations indirect mature

microRNAs (1):
rno-miR-290
